Organism: Danio rerio
Source: FishEnrichr library Anatomy GeneRIF Predicted zscore
Set type: genes predicted for the term from their co-expression with genes already linked to it

Genes (56):
- cdx4 (caudal type homeobox 4)
- cart4 (cocaine- and amphetamine-regulated transcript 4)
- fgf24 (fibroblast growth factor 24)
- otx2a (orthodenticle homeobox 2a)
- dla (deltaA)
- pitx3 (paired-like homeodomain 3)
- epha4a (eph receptor A4a)
- olig4 (oligodendrocyte transcription factor 4)
- wnt8-2 (protein Wnt-8a ORF2)
- gap43 (growth associated protein 43)
- nkx2.7 (NK2 transcription factor related 7)
- smarca4a (SWI/SNF related BAF chromatin remodeling complex subunit ATPase 4a)
- dbx1b (developing brain homeobox 1b)
- lhx5 (LIM homeobox 5)
- pcdh18b (protocadherin 18b)
- tfap2a (transcription factor AP-2 alpha)
- nr2e1 (nuclear receptor subfamily 2, group E, member 1)
- foxc1a (forkhead box C1a)
- her1 (hairy-related 1)
- prdm12b (PR domain containing 12b)
- phox2bb (paired like homeobox 2Bb)
- foxi1 (forkhead box i1)
- ogg1 (8-oxoguanine DNA glycosylase)
- sox11a (SRY-box transcription factor 11a)
- dld (deltaD)
- msgn1 (mesogenin 1)
- otpb (orthopedia homeobox b)
- arxa (aristaless related homeobox a)
- her8a (hairy-related 8a)
- gbx2 (gastrulation brain homeobox 2)
- gsc (goosecoid)
- fgf8a (fibroblast growth factor 8a)
- hdac1 (histone deacetylase 1)
- dlx6a (distal-less homeobox 6a)
- shox2 (shox homeobox 2)
- hoxd4a (homeobox D4a)
- sox2 (SRY-box transcription factor 2)
- cga (glycoprotein hormones, alpha polypeptide)
- gli2b (GLI family zinc finger 2b)
- hes3 (hes family bHLH transcription factor 3)
- smo (smoothened, frizzled class receptor)
- rax (retina and anterior neural fold homeobox)
- ascl1a (achaete-scute family bHLH transcription factor 1a)
- her12 (hairy-related 12)
- dmbx1a (diencephalon/mesencephalon homeobox 1a)
- dlx5a (distal-less homeobox 5a)
- cdh2 (cadherin 2, type 1, N-cadherin (neuronal))
- hey1 (hes related family bHLH transcription factor with YRPW motif 1)
- nrarpa (NOTCH regulated ankyrin repeat protein a)
- gh1 (growth hormone 1)
- rpl36 (ribosomal protein L36)
- ripply1 (ripply transcriptional repressor 1)
- smtlb (somatolactin beta)
- nkx2.4b (NK2 homeobox 4b)
- alcamb (activated leukocyte cell adhesion molecule b)
- selenon (selenoprotein N)

Gene set: adenohypophysis
